# QGP1

Organism: Homo sapiens
Source: Harmonizome dataset CCLE Cell Line Gene Expression Profiles
Set type: cell line
Association: gene-cell line associations by differential expression of gene across cell lines
Measurement: gene expression by microarray

Human pancreatic neuroendocrine tumor cell line. (BRENDA Tissue and Enzyme Source Ontology, BTO_0005500)

High expression (474):
B3GALT2, TFAP2D, GRIP1, TMEM61, TAAR1, TPH1, RAB21, IMMP1L, CAND1, TMBIM4, TMEM53, CALCA, HELB, TBC1D15, DYRK2, SCG3, GCNT3, ELP4, CNOT2, BTF3L4, KCTD16, STX19, GABRG2, RANBP2, SYT13,
ST8SIA3, RASD1, FAM204A, GNS, EFR3B, ONECUT2, SLC44A5, LLPH, ACTL10, RAB3IP, KDM4A, STK32A, VPS37A, SKAP1, NOX4, KCNE4, SLC35D3, GOLM1, TRIM68, GUCY1A1, FAABTP, GUCY1B1, RAPGEF4, HOXB5, SLC38A1,
NKAIN2, ARB2A, HOXB-AS3, CDH18, POC5, VWA5A, MSRA, CCT2, RUNDC3A, CRISP3, PTPRM, ITLN1, SIRT2, IL2, TNFSF15, SAXO5, CLVS1, SEC11C, MPP3, GNA14, TSPAN8, ZFC3H1, YEATS4, CRYBA2, ZNF233,
CADPS2, ZNF195, VPS54, ARHGEF38, EPHA6, SRP19, TMEM125, GABRR1, IFRD1, HS3ST3B1, PWWP3B, PPP1R9A, GLRA3, CHAC1, LEMD3, SLC6A17, SIAH1, HOXB9, NUP107, ELAPOR2, C2orf15, SST, GADD45G, VGF, SCN3A,
CX3CR1, KLK15, KIAA0087, GP2, KCND2, PARM1, DPP10, KCNH7, FAM81B, SCIN, B4GALNT2, RIMKLA, NALF1, SARS1, FBXL17, CCDC24, CNKSR3, CALCB, ZNF396, TSHZ2, KIDINS220, DHFR2, SCG2, PYROXD1, ZFP69B,
PRKN, SSR4, BAALC, ZNF630, TCIM, KCNQ3, MINDY3, SP4, WIF1, SOBP, NLN, UBXN4, CEP112, SAXO6, PCSK1, KLK3, PRL, RNF148, PLCB1, RGS17, DNAJB9, MINDY1, SCN2A, ASIC2, ZNF204P,
GLS2, RASSF3, MFSD6, PCDHB2, DNAJC10, KLK4, MSH3, BCHE, OR51E2, LRRC7, KCNU1, CEACAM5, PTPDC1, APOD, PDE4B, RAI2, GNAI1, ZNF222, DNAJC12, SCG5, TBC1D8, EPS15, SPRED2, NTS, RGS16,
TLX1, RPH3AL, CHN2, INPP1, CBX4, PCDHB14, SLC38A2, PAM, CPE, PRKAA2, C17orf100, AMER3, NR4A2, NDST4, LEO1, FSTL5, SNAP25, FRS2, PCDH20, ZSWIM5, LOC100506098, CYB5D2, SGTB, ULBP1, ZSCAN16,
UNC80, GRIK1, TCEAL8, ZFP3, CHGB, PCDHB11, SYT4, NECAP1, PDE11A, F5, ZNF618, ATP2C2, THAP5, HS3ST2, RET, LOC100505920, SPAG17, ETNK1, MSANTD4, ZSCAN31, CEP126, PRSS16, BAZ2B, TMEM198, DDX6,
FABP6, TIPRL, LOC100507480, DCX, GRAMD1C, KCNF1, CACNG2, PPP1R1C, DDIT3, PCDH9, SGCZ, TRAPPC13, FUT1, MAPK6, RPS6KA3, SSR2, RGS6, SLC38A11, LOC283070, MAGI1, MED9, GLRA2, FRMPD4, ZXDB, PDK4,
RAB17, NRXN1, CGA, ETAA1, MICAL2, NWD2, FBXW7, CCNJL, BROX, ARMCX3, ATP6V0B, DNAJA2, SLCO1A2, CSRNP3, ABCC8, FAM13A, PCYT1B, ZNF184, TBXT, PRKACB, TMEM156, ICA1, RGS7, PRMT8, PCLO,
PCDHB8, MACC1, C1orf210, TPH2, ARL15, TSPYL2, FBLL1, MED8, MRTFB, NDUFS1, FOXA2, MARK1, CFAP61, NSF, ADAM28, LAMTOR2, KICS2, CCDC90B, TOX3, AK9, SLC35E3, PCDHB9, KLHL32, LONRF2, TMC5,
CCSER2, ETV1, CACNA2D1, SPX, COPZ1, NBEA, SCAMP1, ARFGEF3, CPSF6, GAP43, SUCO, HOXD3, GOLT1A, GFPT1, CADM2, CBFA2T2, PTCHD4, BEX5, NMUR2, C17orf75, SAMD13, DOP1B, FAM221A, PTGER4, CACNA1D,
ZNF155, LRRC49, KCNMB4, PARP8, ID2, SLCO3A1, ASXL3, NCKAP5, ERBB4, WDR7, FGF21, MATR3, GRPEL2, CCDC148, ASB8, GABARAPL2, ZNF641, CCDC112, OVGP1, NGF, H1-4, GABRA1, DLG2, PCDHB4, KCTD13,
FAAH2, LINC00261, LIMS1, CDK5R2, PRDX4, GABRB3, PNPLA8, AKAP9, ASNS, HS3ST6, GPD2, ESCO1, MORF4L2, ANKHD1, PCDHB16, CSNK1G3, NSUN4, TMEM35A, CPLX1, LOC100129361, CCDC178, SV2B, TMEM182, MIA3, ROBO1,
SELENOS, VWDE, FGF12, CRYM, LSAMP, BAALC-AS2, BARX1, BEX2, ANKRD11, MYT1, PLPPR1, UNC13A, LOC100129917, SAT2, RAB1A, CAMK1D, METTL4, LOC100506530, RHBDD2, COLEC10, GPRIN3, DBT, SEC23B, SEZ6L2, NAV2,
ENO3, TBC1D30, RPRM, TUBB2B, CPSF3, CIART, ARX, TFF3, KCNJ11, SPAG16, KCNB2, FPGT, TRAPPC3, HOXB2, THAP4, POU6F2, KGD4, ARG2, PLA2G3, ELAPOR1, ZNF81, APOA2, SOX5, FGF14, EMC10,
GDF15, PPM1B, MIS12, RAPGEF5, LOC388942, GNAL, TMEM135, TP53BP1, THAP6, CSMD3, KISS1R, DLL1, KCNH8, SWT1, NSG2, LNX1, TXNL4B, ATF3, OS9, CBY2, SP140L, KCNG3, GRP, TMEM88, RPL22,
SERGEF, KRAS, FRK, SAMD5, KCNJ2, ZNF300, PCSK2, GKN2, CNPY4, ETFRF1, ZNF285, TRIM27, MTIF3, ORC4, THSD7A, FOXN2, PKDCC, HOXB3, ENTPD3, STK16, OCRL, ATCAY, EFCAB7, MAPK10

Low expression (284):
TMEM213, MTMR10, RBM19, NUP37, TCHP, MED15, MAPKAPK5, ANKRD13A, LINC00485, RPRD1B, DNAJC8, RMDN3, STYX, ANXA2P3, ZFP36L2, MCRS1, GIT2, UBE3B, EIF2S1, SLC25A3, PROX2, TRIM63, HBM, KRT6C, SRSF4,
ABCB10, RBM42, BEND4, KDM6A, TFDP1, SLC6A20, IL36B, NAA25, ZCWPW1, NUDC, CUL4A, DUSP7, PPARD, FUT5, TMEM41A, BCL2L12, FN3KRP, B3GLCT, WASF2, RITA1, TUBB1, BPNT2, LOC401442, SEC23A, GPATCH2,
GFER, TRAF3, CSH2, IFT57, ATP1A2, CHAMP1, PLEKHO2, EIF1AY, OSBPL11, PPP1R12A, SRRD, SYT8, NUDT9P1, SLC26A3, ATXN2, STARD8, WDFY1, CCDC102A, BRAP, CEP43, ANKRD27, IL17F, LINC01553, SNORA61, LRGUK,
CIMIP1, EEF1D, TXNRD2, PWP1, GCN1, TCIRG1, CACNG1, POFUT1, TRH, RIC1, UNG, RTN4RL1, CIC, RIDA, SCAMP4, RELL1, CWH43, MYCT1, FAT3, CORO1C, LMLN, GUCD1, APOBR, ADAM6, VCL,
PLA2G2F, YWHAZ, NCOR2, MYH3, SFTA2, ICAM5, PLA2G7, PHF7, PPP1R8, STIMATE, BRF1, EIF2D, ADRA2A, MRGPRF, CLP1, RPPH1, ADPGK, RNF19B, DDX54, INF2, MCM4, SLC66A2, INGX, SERHL2, ZDHHC18,
MMP8, PCID2, RBP3, POC1B, SELENOH, ZNFX1, GINM1, SPATA33, FGFRL1, USP4, CRY2, ZFP91, KIAA0930, SNORA64, ZNF597, NEUROG2, SEMA3B, KCTD10, FGF23, SLC5A3, ZDHHC5, PPTC7, RPN1, PRKDC, RASGRF1,
RSPO1, TRIM35, TRAFD1, GRHPR, TNFAIP3, DCAF4L1, DHX58, SCNN1D, OR2C3, BMP3, PCDH19, STK31, UBXN11, KANSL1-AS1, IL1B, HSF5, DNAAF11, TTLL9, CYP27C1, TRMT2A, TMX2, SLC35F4, BICD2, TMEM109, RILPL2,
SEC16B, RPA2, PPP1R27, SERPINB10, TOMM22, ASMTL-AS1, OTULIN, SFSWAP, LRRK2, PNKD, ARAF, APOBEC3A, ERCC2, CHSY1, SFT2D1, KLK11, DCDC1, GALR1, NTSR1, PARP6, RAPGEF1, STARD9, USP9Y, PRRT2, PPP4R3C,
LOC400692, LOC253573, BAP1, ZNF217, FBXL3, RDH10, TMX1, RRAD, ERICH4, CCDC140, IFI6, PENK, ZBTB2, UBE2V2, PLEKHF1, SNORA72, TEX12, POLR3H, CEP89, CUX2, SAMD3, NT5DC3, CRTAP, POLR1E, FOLR1,
IRX1, GCSAML, ITPKA, PLEKHM2, TMEM201, GPATCH1, TMEM222, RASA3, MAP3K6, ATG14, CAPN15, UTP20, BAZ1A, C9orf50, TUSC2, PCNX3, SULT2A1, APOBEC3C, WNT4, SNHG3, LMF2, OAF, TMEM120B, IL36G, MBNL1,
DDX60, YJEFN3, TMEM115, KPNA4, ZDHHC8, LOC400620, LRRC3, AK2, SLC25A37, NOTCH1, CASP7, CSE1L, DAW1, NOC4L, ISY1, ZNF793, EYA3, DMP1, DDX60L, ZFAT, TYMS, ZCCHC13, DCAF1, NAT8B, SYT14,
LYPLA1, CPSF1, PDCD1, ZDHHC3, NDUFA12, IFFO2, CMA1, PSMA8, RAD54L2
